Organism: Homo sapiens
Source: GeneSigDB
Tissue: Stem Cell
Study organism: Human
Platform: Custom cDNA Array
Source paper: PMID 15466185, Table31

Genes (7):
SPART MAB21L1 LMO7 STK24 SCEL ZIC2 ITM2B

Signature: StemCell_Upender04_10genes
Table 3 Genes significantly altered in expression in DLD1 + 13 and located on chromosome 13 NOTE. For all of the genes in this table  the P value associated with the approximate z-test of the chromosome transfer clone expression ratio compared to the parental clone expression ratio was <0.0001 with the exception of the following genes: OTC  ornithine carbamoyltransferase (P = 0.0001); C14orf2  chromosome 14 open reading frame 2 (P = 0.0017); and NCF1  ?neutrophil cytosolic factor 1 (47 kDa  chronic granulomatous disease  autosomal 1)? (P = 0.0027). This table shows the summary of genes up- or down-regulated (>2.0 and <0.5  respectively) in the DLD1 + 13 cell line that reside on chromosome 13. The ratio value  chromosome map location  name  and description are given for each gene.
